# negative regulation of transcription by RNA polymerase II (part 2 of 3)

Organism: Mus musculus
Source: Gene Ontology annotations
Aspect: biological process
Evidence codes: IBA biological aspect of ancestor; IDA direct assay; IEA electronic annotation; IEP expression pattern; IGI genetic interaction; IMP mutant phenotype; IPI physical interaction; ISA sequence alignment; ISO sequence orthology; ISS sequence or structural similarity; NAS non-traceable author statement; TAS traceable author statement

Any process that stops, prevents, or reduces the frequency, rate or extent of transcription mediated by RNA polymerase II.

Genes annotated directly, continued:
- Pou1f1: acts upstream of or within, ISO | involved in, ISO; IEA
- Cbfb: involved in, IMP PMID:18258917
- Cdk2: acts upstream of or within, IGI with Ccne1 PMID:7797074
- Arx: involved in, IDA (has input Pax4) PMID:15930104; IEA; ISO
- Twist2: acts upstream of or within, IGI with Srebf1 (has input Srebf1) PMID:14654692; IGI with Srebf1 (has input Fas) PMID:14654692; IGI with Hdac1 (has input Srebf1) PMID:14654692; IGI with Hdac1 (has input Fas) PMID:14654692; 3 more
- Gfi1 (growth factor independent 1 transcription repressor): involved in, IMP PMID:20547752; ISO
- Ski: acts upstream of or within, IGI with Myod1 PMID:7659522; ISO | involved in, IBA; ISO; IEA
- Zbtb7a: acts upstream of or within, IDA (has input Cdkn2a) PMID:15662416 | involved in, IDA PMID:15337766; ISS; IEA; ISO
- Gabpa: acts upstream of or within, IMP (occurs in gastrocnemius muscle; has input Rb1) PMID:17485447
- Foxd3: involved in, IDA PMID:8798505; ISO
- Ascl3: involved in, IDA PMID:11784080
- Bhlhe40: involved in, IBA; ISO; IEA
- Kcnip3: acts upstream of or within, IMP PMID:11792319 | involved in, IBA; IEA; ISO
- Hoxa7: acts upstream of or within, IDA PMID:8649375; ISO | involved in, ISO
- Phf12: acts upstream of or within, ISO PMID:11390640 | involved in, IBA
- Tsc22d3: acts upstream of or within, IDA (has input Myog) PMID:20124407
- Impact: involved in, IMP PMID:23447528
- Ovol1 (ovo like zinc finger 1): acts upstream of or within, IDA (has input Id2) PMID:15716349; IDA (has input Ovol2) PMID:17049212 | involved in, IMP (has input Ovol1) PMID:17311813
- Med1: involved in, IMP (has input Crabp2; has input Rarb) PMID:16723356
- Nfatc1: acts upstream of or within, IMP (occurs in hair follicle; negatively regulates transcription by RNA polymerase II; has input Cdk4) PMID:18243104; IDA (occurs in osteoblast; negatively regulates transcription by RNA polymerase II; has input Bglap) PMID:19463978; IGI with Hdac3 (occurs in osteoblast; negatively regulates transcription by RNA polymerase II; has input Bglap) PMID:19463978
- Zfpm2: acts upstream of or within, IDA PMID:12606418; IDA PMID:17445768; IDA PMID:9927675 | involved in, IBA; IEA; ISO
- Atxn1l: acts upstream of or within, IGI with Cic PMID:20628574; IGI with Cic (occurs in lung; negatively regulates transcription by RNA polymerase II) PMID:22014525 | involved in, IBA
- Ighmbp2: acts upstream of or within, IDA PMID:15358184 | involved in, ISO
- Myt1l: involved in, IDA PMID:28379941
- Mecp2: acts upstream of or within, IDA PMID:10888872; IMP (has input Dlx5) PMID:15608638; IMP (has input Dlx6) PMID:15608638 | involved in, IDA (has input Srf; part of negative regulation of smooth muscle cell differentiation; has input Myocd; part of negative regulation of smooth muscle cell differentiation; has input Pla2g7) PMID:25722434; IEA; IBA; ISO
- Sall2: involved in, IDA PMID:16707490
- Zeb1: acts upstream of or within, IMP (has input Gh) PMID:17392792 | involved in, IDA PMID:20713358; ISO; IEA
- Pcna: acts upstream of or within, IDA PMID:19023449
- Id2: acts upstream of or within, IGI with Myog (has input Cav3) PMID:10835421; IDA (occurs in neuroblast (sensu Vertebrata); has input Hes1) PMID:19109490; IGI with Bmal1 PMID:8233567; IGI with Clock PMID:8233567 | involved in, IDA PMID:10652346; IEA; IBA; ISO
- Cry1: involved in, IMP PMID:20852621; IEA; ISO
- Nr1h4: involved in, IMP PMID:21757002; IBA; ISO
- Nfatc2: involved in, IDA (has input NCBI_Gene:1019) PMID:12453415
- Prdm14: acts upstream of or within, IMP PMID:24268575
- Zfp568: acts upstream of or within, IGI with Trim28 PMID:22110054 | involved in, IMP PMID:28522536
- Cdk6: acts upstream of or within, IMP PMID:25342715
- Hes3: acts upstream of or within, IGI with Hes1 (occurs in telencephalon; has input Neurog2) PMID:19050759; IGI with Hes1 (occurs in telencephalon; has input Prdm8) PMID:19050759; IGI with Hes5 (occurs in telencephalon; has input Neurog2) PMID:19050759; IGI with Hes5 (occurs in telencephalon; has input Prdm8) PMID:19050759 | involved in, IDA PMID:10858455; IBA
- Trim27: acts upstream of or within, IGI with Tal1 PMID:16007160; IGI with Tcf3 PMID:16007160; ISO PMID:10976108 | involved in, IBA; IEA
- Tbx3: acts upstream of or within, ISO | involved in, IMP (has input Frzb; occurs in lung mesenchyme; has input Shisa3; occurs in lung mesenchyme) PMID:27720610; IEA; ISO
- Txnip (thioredoxin interacting protein): acts upstream of or within, IGI with Dnajb5 (has input Nppa) PMID:18555775; IGI with Txn1 (has input Nppa) PMID:18555775
- Pawr: involved in, IMP (has input Cebpb; occurs in fibroblast of cardiac tissue) PMID:25472717
- Taf3: involved in, IDA PMID:18549481; IEA; ISO
- Larp7: acts upstream of or within, IGI with Mepce PMID:23154982 | involved in, IEA; ISO
- Bmp4: acts upstream of or within, IDA (has input Pax1) PMID:9585504; ISO PMID:9187146 | involved in, IMP (has input Bmp7) PMID:15070745
- Tdg: acts upstream of or within, IGI with Myocd PMID:18945672; IGI with Mrtfa PMID:18945672; IGI with Mrtfb PMID:18945672; IMP PMID:18945672 | involved in, ISO
- Cdx4: acts upstream of or within, IGI with Pou5f1 (has input Utf1) PMID:16325584; IGI with Pou5f1 (has input Fgf4) PMID:16325584
- Zfpm1: acts upstream of or within, TAS PMID:12923059; IMP PMID:20010697; IDA PMID:2906112 | involved in, IBA; IEA; ISO
- Mlip: acts upstream of or within, IGI with Isl1 (occurs in cardiac muscle cell; negatively regulates transcription by RNA polymerase II) PMID:22343712
- Tgif1: acts upstream of or within, IGI with Rxra PMID:16428452; ISO | involved in, IBA; IEA; ISO
- Brms1: involved in, NAS PMID:22865885; NAS PMID:9651585; IBA
- Nck2: involved in, IGI with Nck1 (has input Ppp1r15a; part of response to endoplasmic reticulum stress; has input Hsp90b1; part of response to endoplasmic reticulum stress) PMID:16835242
- Cc2d1b: acts upstream of or within, IDA (has input Htr1a) PMID:21155902
- Sarnp (SAP domain containing ribonucleoprotein): acts upstream of or within, IDA (occurs in gonadtroph; has input Fshb) PMID:18480465; IMP (occurs in gonadtroph; has input Fshb) PMID:18480465
- Ylpm1: acts upstream of or within, IDA (has input Tert) PMID:15511642
- Nfic: acts upstream of or within, ISO | involved in, IDA PMID:19706729; ISO
- Hoxb8: involved in, IDA (has input NCBI_Gene:81633) PMID:15886193; IEA
- Pou5f1: acts upstream of or within, IGI with Cdx2 (has input Utf1) PMID:16325584; IGI with Cdx2 (has input Fgf4) PMID:16325584; IGI with Cdx4 (has input Utf1) PMID:16325584; IGI with Cdx4 (has input Fgf4) PMID:16325584
- Tnfrsf4: involved in, IDA (causally upstream of positive regulation of immunoglobulin production) PMID:7749983
- Ogt: involved in, NAS PMID:22865885
- Mospd1: involved in, IMP PMID:21792907
- Hoxb4: acts upstream of or within, IDA PMID:8649375
- Zfp354b: acts upstream of or within, IDA (has input Sfrp1; has input Fas) PMID:24105743
- Tbx1: involved in, IMP PMID:20122914
- Hinfp: involved in, IDA PMID:14752047
- Twist1 (twist basic helix-loop-helix transcription factor 1): acts upstream of or within, IDA PMID:7664846 | involved in, IDA PMID:16502419; IDA (occurs in brown adipose tissue) PMID:19345188; IEA; ISO
- Dnmt3b: acts upstream of or within, IMP (has input Gm128) PMID:22133874 | involved in, IBA; IEA; ISO
- Id4: acts upstream of or within, IDA (has input Ugt8a) PMID:16862533; IDA (has input Mbp) PMID:16862533 | involved in, IEA; IBA; ISO
- Pou4f1: acts upstream of or within, IMP PMID:19877281 | involved in, IMP PMID:17239249; IGI with UniProtKB:O15350 (has input Bax; has input Cdkn1a) PMID:18421303; IDA PMID:19877281
- Olig3: acts upstream of or within, IDA PMID:15769945
- Nfatc4: involved in, IDA (has input Adipoq) PMID:16644691; IDA (has input Axin2; has input Dkk1) PMID:21880741
- Sirt6: involved in, IMP PMID:28355567; IMP PMID:31399344; IBA; IEA; 1 more
- Pou3f3: acts upstream of or within, ISO PMID:9632656
- Lyar: involved in, IMP PMID:25092918; IBA; IEA; ISO
- Dnmt1: acts upstream of or within, IDA PMID:10888872; IMP (occurs in extraembryonic endoderm; has input Gcna) PMID:16887828; IMP (has input Sfrp1; has input Fas) PMID:24105743
- Atf7ip: acts upstream of or within, IDA PMID:10777215
- Stat6: acts upstream of or within, IMP (has input Foxp3) PMID:18997793; IDA (has input Gata3) PMID:20956546
- Cbx2: acts upstream of or within, IDA PMID:9312051; IDA PMID:9367786 | involved in, IBA; IEA; ISO
- Hipk3: involved in, ISS PMID:9748262
- Scgb1a1: acts upstream of or within, IDA (occurs in T cell; has input Gata3) PMID:15356574; IDA (occurs in T cell; has input Il13) PMID:15356574; IDA (occurs in T cell; has input Il4) PMID:15356574; IDA (occurs in T cell; has input Il5) PMID:15356574; 1 more
- Tle4 (transducin-like enhancer of split 4): acts upstream of or within, IDA (occurs in CNS neuron (sensu Vertebrata); occurs in hypothalamus; has input Gnrh1) PMID:16002402 | involved in, IDA PMID:23371388
- Zfp668 (zinc finger protein 668): involved in, IDA (has input Il12a) PMID:15539151
- Trp53: acts upstream of or within, IGI with Skil (has input Afp) PMID:15657445; IGI with Tgfb1 PMID:18212064; IGI with Gata1 PMID:19411634; IDA PMID:8183579 | involved in, IMP PMID:19749791; IEA; ISO
- Hdac7: acts upstream of or within, IDA PMID:10640276 | involved in, IEA
- Rif1: involved in, IMP (has input Zscan4c; has input Zscan4f) PMID:24735877
- Cirsr: acts upstream of or within, ISO | involved in, ISS
- Suz12: acts upstream of or within, IMP (has input Hoxa1) PMID:16687444; IMP (has input Hoxb1) PMID:16687444; IMP (has input Hoxb3) PMID:16687444; IMP (has input Hoxb4) PMID:16687444; 4 more | involved in, IDA PMID:26658965
- Tcf23 (transcription factor 23): involved in, IDA PMID:10652346
- Ing2 (inhibitor of growth family, member 2): involved in, NAS PMID:22865885; NAS PMID:9651585
- Sap30l: involved in, NAS PMID:22865885; NAS PMID:9651585; ISS; ISO
- Nr1d2: involved in, IDA (has input NCBI_Gene:24177) PMID:11058961; IBA
- Rbm15: acts upstream of or within, IDA PMID:17283045
- Lep (leptin): involved in, IDA PMID:21234744
- Myef2: involved in, IDA (has input Mbp) PMID:7539003
- Zbed6: acts upstream of or within, IDA (has input Igf2) PMID:20134481 | involved in, IDA PMID:20016685; IDA PMID:26750727; IMP PMID:29440408
- Hhex (hematopoietically expressed homeobox): acts upstream of or within, IDA (occurs in epiblast cell; has input Gsc) PMID:10804173; IDA (has input Esm1) PMID:16764824 | involved in, IDA PMID:10804173; IDA PMID:12588764; ISO; IEA
- Foxs1 (forkhead box S1): involved in, IDA (has input Fasl) PMID:18288644
- Uxt: involved in, IEA; ISS; ISO
- Rbl1: acts upstream of or within, IMP PMID:15701640; IDA PMID:7797074
- Uhrf1: involved in, IDA PMID:21489993; IEA; ISO
- Ddx20 (DEAD box helicase 20): acts upstream of or within, IDA PMID:12007404 | involved in, IEA; ISO
- Notch1: involved in, IDA PMID:12032823; IMP (has input Cdh5) PMID:14701881; IMP (has input Runx2) PMID:16025100; IMP PMID:20890042; 2 more
- Tfap2a: involved in, IDA (has input Bmp2) PMID:21829553; ISS (has input UniProtKB:P01106); ISS; ISO
- Nr2f6: involved in, IDA PMID:12690040; IBA; ISO; IEA
- Arid4b (AT-rich interaction domain 4B): involved in, NAS PMID:22865885; NAS PMID:9651585
- Ppp1r13l: acts upstream of or within, IMP (has input Icam1) PMID:15661756
- Sox30: involved in, IMP PMID:29739711
- Cc2d1a: acts upstream of or within, IDA (has input Htr1a) PMID:21155902
- Gli3: acts upstream of or within, ISO | involved in, IEA; ISO
- Npas1: acts upstream of or within, IDA PMID:15635607
- Nr1h2 (nuclear receptor subfamily 1, group H, member 2): involved in, IMP PMID:20388921; IBA
- Eed: acts upstream of or within, IGI with Bmi1 PMID:17107999; IMP PMID:24105743 | involved in, IDA PMID:26658965; IBA; ISO; IEA
- Hm629797: involved in, IMP PMID:35412350
- Macroh2a2: acts upstream of or within, IGI with Macroh2a1 PMID:25312643 | involved in, IBA; IEA; ISO
- Maf: acts upstream of or within, IMP (occurs in lens) PMID:19623612
- Nog: involved in, IMP (has input Bmp10; occurs in cardiac ventricle) PMID:17218603
- Sqstm1: acts upstream of or within, IMP (occurs in macrophage; negatively regulates transcription by RNA polymerase II; has input Nqo1; has input Marco) PMID:24035364
- Myoz2: involved in, IDA (occurs in heart) PMID:15543153
- Rest: involved in, ISS; ISO; IEA
- Zfp90: acts upstream of or within, IDA PMID:7576184
- Cbfa2t3: acts upstream of or within, IGI with Cbfa2t2 PMID:19799863; IGI with Tal1 PMID:19799863; IGI with Tcf3 PMID:19799863 | involved in, ISS; ISO
- Cux1: acts upstream of or within, IDA PMID:11544187; IDA PMID:1363085
- Gzf1: acts upstream of or within, IDA PMID:14522971 | involved in, IEA; ISO
- Nr2f2: acts upstream of or within, IDA (has input Pou5f1) PMID:7823919 | involved in, IBA; IEA; ISO
- Bach2: involved in, IDA (has input NCBI_Gene:3043) PMID:8887638
- Nr6a1: acts upstream of or within, IDA (has input Pou5f1) PMID:11702949; IMP (has input Pou5f1) PMID:12381721; IDA (has input Nanog) PMID:16166633 | involved in, IDA PMID:27984042
- Hoxb3: acts upstream of or within, IDA (has input Hoxb1) PMID:21320481
- Foxo3 (forkhead box O3): involved in, IDA PMID:21621563; IEA; ISO
- Cbx4: acts upstream of or within, IMP (has input Gh) PMID:17392792; IGI with Senp2 PMID:20417598; IDA PMID:9367786 | involved in, IBA; IEA; ISO
- Hey2 (hairy/enhancer-of-split related with YRPW motif 2): acts upstream of or within, IDA PMID:10692439; IGI with Hes1 PMID:20628571; IGI with Id4 PMID:20628571; IGI with Runx2 PMID:20628571 | involved in, IMP (has input Runx2) PMID:16025100; IMP (has input Tbx2) PMID:17259303; IDA (part of negative regulation of smooth muscle cell differentiation; part of negative regulation of Notch signaling pathway) PMID:18239137; IDA PMID:21290414; 4 more
- Six1: acts upstream of or within, IDA (has input Grem1) PMID:21281623
- Scrt1: acts upstream of or within, IDA PMID:23434913 | involved in, IEA; ISO
- Ctr9: involved in, IMP PMID:19345177
- Shox2: involved in, IMP (has input Nkx2-5; occurs in sinoatrial node) PMID:21640717 | acts upstream of or within, IDA PMID:17481601
- Hsf4: acts upstream of or within, IMP (occurs in lens) PMID:18755693 | involved in, IEA; ISO
- Foxp4: acts upstream of or within, IDA PMID:14701752 | involved in, IDA (has input Scgb1a1) PMID:14701752; IMP (has input Scgb1a1) PMID:14701752
- Rb1: acts upstream of or within, IDA (has input Robo3) PMID:12200151; IGI with Jarid2 PMID:15870077; IDA PMID:7797074 | involved in, IGI with UniProtKB:Q01094 (causally upstream of regulation of G1/S transition of mitotic cell cycle) PMID:20224733
- Mxd4: involved in, IDA PMID:8521822
- Dlx1: acts upstream of or within, IGI with Dlx2 (has input Olig2) PMID:17678855 | involved in, ISS; IEA; ISO
- Hes6: involved in, IDA PMID:11959828; IBA
- Wt1: acts upstream of, ISO | acts upstream of or within, ISO PMID:7585606
- Nkx2-1: acts upstream of or within, IDA (has input Nrp2) PMID:18786357; ISO PMID:23143308
- Osr1: involved in, IGI with Osr2 PMID:21262216; IBA
- Yy1: acts upstream of or within, IDA (has input Srsf5) PMID:9857059; ISO PMID:9857059 | involved in, IDA PMID:20843790; IDA PMID:26658965; ISO; IEA
- Hoxa2 (homeobox A2): acts upstream of or within, IDA (has input Six2) PMID:15634706
- Ccne1: acts upstream of or within, IGI with Cdk2 PMID:7797074
- Hdac1: acts upstream of or within, IDA PMID:8917507; IDA PMID:9271381 | involved in, IGI with Hdac2 PMID:21093383; NAS PMID:22865885; NAS PMID:9651585; IEA; 1 more
- Foxl2: acts upstream of or within, IMP (has input Cyp26b1) PMID:21757499
- Sirt2: involved in, IMP PMID:17681146; IMP PMID:19037106; IMP PMID:24681946; ISS; 2 more
- Hey1: involved in, IDA (has input Runx2) PMID:16025100; IMP (has input Tbx2) PMID:17259303; IDA PMID:21290414; IDA (has input Spp1; part of aortic valve morphogenesis) PMID:22110751; 2 more
- Nr1d1: acts upstream of or within, ISO PMID:19955433 | involved in, IBA; IEA; ISO
- Mkx: acts upstream of or within, IDA PMID:19235719 | involved in, IMP (has input Sox6) PMID:22923612
- Irf2bp1: acts upstream of or within, ISO PMID:12799427 | involved in, IEA; ISO
- Med13: involved in, IDA PMID:22541436
- Nrip1 (nuclear receptor interacting protein 1): acts upstream of or within, IDA PMID:9774688 | involved in, IBA; IEA; ISO
- Irx3 (Iroquois related homeobox 3): involved in, IDA (occurs in His-Purkinje system; has input Gja1; part of regulation of gap junction assembly) PMID:21825130
- Khdrbs1 (KH domain containing, RNA binding, signal transduction associated 1): acts upstream of or within, IDA PMID:12496368
- Hbb-bh1: acts upstream of or within, IGI with Hbb-y PMID:17077320
- Rarb: acts upstream of or within, IDA (has input Pou5f1) PMID:8152920 | involved in, IBA
- E2f7: involved in, IDA (has input E2f2) PMID:12893818; IDA PMID:22180533; IMP PMID:22516201; IMP PMID:23064266; 2 more
- Tcf21 (transcription factor 21): involved in, IDA PMID:11287187; IDA PMID:15919722; IEA; ISO
- Sap30: acts upstream of or within, IDA PMID:9702189 | involved in, NAS PMID:22865885; NAS PMID:9651585; IEA; ISO
- Zfp296: acts upstream of or within, IDA PMID:24161396
- Zbtb10: involved in, IBA; ISO
- Stat1: involved in, ISS
- Tnfsf11: involved in, IMP PMID:27336669
- Fam220a: acts upstream of or within, IPI with Ptpn2 (has input Stat3) PMID:26026268
- Cebpa: acts upstream of or within, IDA (occurs in intestine; has input Apob) PMID:10859308 | involved in, ISO; IEA
- Mxd3: involved in, IDA PMID:8521822
- Fezf2: acts upstream of or within, IDA PMID:20431123
- Kdm5a: acts upstream of or within, IMP PMID:18483221
- Mepce: acts upstream of or within, IGI with Larp7 PMID:23154982
- Nfkbia: acts upstream of or within, ISO | involved in, ISO
- Tet1: involved in, NAS PMID:22865885
- Rbm10: acts upstream of or within, IDA PMID:19508861 | involved in, ISO
- Sim2: acts upstream of or within, IGI with Npas4 (has input Dbn1) PMID:14701734; IGI with Npas4 (has input Npas4) PMID:14701734
- Zfp653 (zinc finger protein 653): involved in, IEA; ISO; ISS PMID:12920234
- Nr4a3: involved in, IDA PMID:23897430
- Cic (capicua transcriptional repressor): acts upstream of or within, IGI with Atxn1l PMID:20628574; IGI with Atxn1 (occurs in lung; negatively regulates transcription by RNA polymerase II) PMID:22014525; IGI with Atxn1l (occurs in lung; negatively regulates transcription by RNA polymerase II) PMID:22014525
- Nedd4: acts upstream of or within, IMP (has input Thbs1) PMID:20026598 | involved in, IEA; ISO
- Hdac9: acts upstream of or within, IDA PMID:11390982; IMP PMID:16280321; ISO | involved in, ISO
- Sox2: acts upstream of or within, IGI with Pou5f1 (has input Spp1) PMID:9649510 | involved in, IBA
- Tbx18: involved in, IDA PMID:17584735; IMP (part of negative regulation of canonical Wnt signaling pathway) PMID:17584735
- Tnfsf4: involved in, IDA (causally upstream of positive regulation of immunoglobulin production) PMID:7749983
- Sry: acts upstream of or within, IGI with Sry PMID:19850934
- Zfp36: involved in, IMP (has input Ccl3) PMID:21784977; IEA; ISO
- Nfkb1: acts upstream of or within, ISO | involved in, ISS; IEA; ISO
- Msx1: acts upstream of or within, IDA PMID:15192231; IDA (occurs in CNS neuron (sensu Vertebrata); occurs in hypothalamus; has input Gnrh1) PMID:16002402; IGI with Myocd PMID:17030628; IGI with Tbx2 PMID:18285513; 3 more | involved in, IDA PMID:16600910; IDA PMID:23371388; IDA PMID:8861098
- Jazf1: acts upstream of or within, ISO PMID:15302918
- Tal1: acts upstream of or within, IGI with Lmo1 PMID:10373552; IGI with Tcf3 PMID:10373552; IGI with Trim27 PMID:16007160; IGI with Tcf3 PMID:16007160; 2 more
- Nr2c1 (nuclear receptor subfamily 2, group C, member 1): involved in, IDA PMID:8858600; IDA PMID:9071982; IDA PMID:9369481; IDA PMID:9774688; 2 more
- Sox9: acts upstream of or within, ISO PMID:24014021 | involved in, IBA; IEA; ISO
- Trim29: acts upstream of or within, IGI with Trp53 (has input Pmaip1) PMID:20368352
- Hnf1b: acts upstream of or within, IDA (has input Shh) PMID:18635606
- Zkscan17: acts upstream of or within, IDA PMID:15169884
- Pias4: acts upstream of or within, IDA PMID:11731474 | involved in, IDA PMID:19955185
- Tsg101 (tumor susceptibility gene 101): acts upstream of or within, IDA PMID:10888872
- Snai3: involved in, IDA PMID:10606664; IEA
- Suv39h2: acts upstream of or within, ISO PMID:21402781
- Per1: acts upstream of or within, IDA PMID:9989497 | involved in, IDA PMID:12397359; IDA PMID:15147242; IMP PMID:24610784; IBA
- Smad4: acts upstream of or within, IMP PMID:24739304 | involved in, IMP (occurs in cardiac muscle tissue; has input Myh7; occurs in cardiac muscle tissue; has input Nppa; occurs in cardiac muscle tissue) PMID:16151019; IMP (has input Slc40a1; occurs in duodenum; has input Slc11a2; occurs in duodenum; has input Cybrd1) PMID:16330325; IMP (occurs in liver; has input Bmp6) PMID:18539898
- Phb1: acts upstream of or within, IDA PMID:18480465 | involved in, IEA; ISO
- Hdac3: acts upstream of or within, IGI with Mef2d PMID:17158926; IGI with Nfatc1 (occurs in osteoblast; negatively regulates transcription by RNA polymerase II; has input Bglap) PMID:19463978; IGI with Tbx5 (occurs in cardioblast; negatively regulates transcription by RNA polymerase II; has input Tnnt2; has input Tnni2; has input Myh7) PMID:24565863 | involved in, ISS; IEA; ISO
- Hes5: acts upstream of or within, IMP (has input Ugt8a) PMID:17006542; IMP (has input Cnp) PMID:17006542; IMP (has input Mbp) PMID:17006542; IGI with Hes1 (occurs in telencephalon; has input Neurog2) PMID:19050759; 4 more | involved in, IBA; ISO
- Hmgn2: acts upstream of or within, IMP PMID:23975681
- Mnx1: involved in, IDA PMID:18539116; ISO
- Hes7: acts upstream of or within, IDA PMID:11260262; IDA PMID:15170214; IDA (has input Lfng) PMID:15902259; IGI with Msgn1 (has input Lfng) PMID:21750544 | involved in, IBA
- Msx3: acts upstream of or within, IDA (has input Msx1) PMID:11115394; IGI with Crebbp (has input Msx1) PMID:11115394; IGI with Ep300 (has input Msx1) PMID:11115394; IDA (has input Msx1) PMID:15663180; 1 more
- Tsc22d4: involved in, IMP PMID:23307490
- Spop: acts upstream of or within, IDA PMID:15121856
- Zfp748: acts upstream of or within, IGI with Sry PMID:19850934
- Gstp1 (glutathione S-transferase, pi 1): acts upstream of, IMP PMID:12646564
- Samd1: involved in, IDA (occurs in nucleus) PMID:34006929; IBA
- Pla2g10 (phospholipase A2, group X): involved in, IDA (causally upstream of negative regulation of cholesterol efflux) PMID:20844270; IEA; ISO
- Klf12: acts upstream of or within, ISO PMID:16615998 | involved in, IDA PMID:9858544; ISO
- Ctbp1: acts upstream of or within, IMP (has input Gh) PMID:17392792 | involved in, IEA; ISO
- Cd36: involved in, IMP PMID:20978343
- Commd1: acts upstream of or within, ISO PMID:16573520
- Pias1: involved in, IMP PMID:16127449; IBA
- Pura: involved in, IDA PMID:10597240; IDA (has input Myh6; occurs in cardiac muscle cell) PMID:12933792; ISS; IEA; 1 more
- Ednrb: involved in, IDA PMID:10021336; IEA; ISO
- Ripply3: involved in, IDA PMID:21177346; IBA
- Cdc73: involved in, IMP PMID:19345177; IEA; ISO
- Kmt5a: involved in, ISS; IBA; ISO

Identifier: GO:0000122
Synonyms: down regulation of transcription from RNA polymerase II promoter; down-regulation of transcription from RNA polymerase II promoter; downregulation of transcription from RNA polymerase II promoter; inhibition of transcription from RNA polymerase II promoter; negative regulation of transcription from Pol II promoter; negative regulation of transcription from RNA polymerase II promoter
Parent terms: is a regulation of transcription by RNA polymerase II; is a negative regulation of DNA-templated transcription
Regulates: negatively regulates transcription by RNA polymerase II
Child terms with annotated genes: negative regulation of transcription initiation by RNA polymerase II (8); negative regulation of termination of RNA polymerase II transcription (2)
